GO term: negative regulation of macroautophagy
Species: Danio rerio
Database: Gene Ontology annotations
Description: Any process that stops, prevents, or reduces the frequency, rate or extent of macroautophagy.
Identifier: GO:0016242
Synonyms: down regulation of macroautophagy; down-regulation of macroautophagy; downregulation of macroautophagy; negative regulation of starvation-induced autophagy
Parent terms: is a negative regulation of autophagy; is a regulation of macroautophagy
Regulates: negatively regulates macroautophagy
Child terms with annotated genes: negative regulation of autophagosome maturation (4); negative regulation of mitophagy (1); negative regulation of autophagosome assembly (4)
Aspect: biological process
Evidence codes: ISS sequence or structural similarity

Genes annotated directly (1):
- smcr8b (Smith-Magenis syndrome chromosome region, candidate 8b): involved in, ISS

Further genes annotated to more specific terms (5):
phf23a, phf23b, rubcn, tmem39a, usp30
